# pyrimidine dimer repair by nucleotide-excision repair

Organism: Schizosaccharomyces pombe
Source: Gene Ontology annotations
Aspect: biological process
Evidence codes: IMP mutant phenotype

The repair of UV-induced T-T, C-T, and C-C dimers by the recognition and removal of the damaged DNA strand from the DNA helix as an oligonucleotide. The small gap left in the DNA helix is filled in by the sequential action of DNA polymerase and DNA ligase.

Genes annotated directly (1):
- rhp16 (ATP-dependent helicase): involved in, IMP PMID:8879272

Identifier: GO:0000720
Parent terms: is a nucleotide-excision repair; is a pyrimidine dimer repair
